GO term: dCMP deaminase activity
Species: Arabidopsis thaliana
Database: Gene Ontology annotations
Description: Catalysis of the reaction: dCMP + H2O = dUMP + NH4+.
Identifier: GO:0004132
Parent terms: is a hydrolase activity, acting on carbon-nitrogen (but not peptide) bonds, in cyclic amidines; is a deaminase activity
Aspect: molecular function
Evidence codes: IEA electronic annotation

Genes annotated directly (1):
- AT3G48540 (Cytidine/deoxycytidylate deaminase family protein): enables, IEA
